Curated Gene Ontology annotations of one organism
Evidence codes: ISS sequence or structural similarity

cytoplasm (cellular component, GO:0005737)
- SRY (Sex-determining region Y protein): located in, ISS

nuclear speck (cellular component, GO:0016607)
- SRY: located in, ISS

nucleus (cellular component, GO:0005634)
- SRY: located in, ISS

Organism: Cervus albirostris
